# Orthostatic hypotension

Organism: Homo sapiens
Source: Human Phenotype Ontology gene annotations

A form of hypotension characterized by a sudden fall in blood pressure that occurs when a person assumes a standing position.

Genes with this phenotype in their diseases (49):
- CAV1 (caveolin 1): partial lipodystrophy, congenital cataracts, and neurodegeneration syndrome (OMIM:606721, 1/3)
- SDHA (succinate dehydrogenase complex flavoprotein subunit A): Hereditary pheochromocytoma-paraganglioma (ORPHA:29072, frequent)
- FH (fumarate hydratase): Hereditary pheochromocytoma-paraganglioma (ORPHA:29072, frequent)
- DLST (dihydrolipoamide S-succinyltransferase): Hereditary pheochromocytoma-paraganglioma (ORPHA:29072, frequent)
- ELP1 (elongator acetyltransferase complex subunit 1): Riley-Day syndrome (OMIM:223900); Familial dysautonomia (ORPHA:1764, very frequent)
- IL12A (interleukin 12A): Primary biliary cholangitis (ORPHA:186, frequent)
- TMEM127 (transmembrane protein 127): Hereditary pheochromocytoma-paraganglioma (ORPHA:29072, frequent)
- TNPO3 (transportin 3): Primary biliary cholangitis (ORPHA:186, frequent)
- CYB561 (cytochrome b561): orthostatic hypotension 2 (OMIM:618182, 4/4)
- TNFSF15 (TNF superfamily member 15): Primary biliary cholangitis (ORPHA:186, frequent)
- SLC25A11 (solute carrier family 25 member 11): Hereditary pheochromocytoma-paraganglioma (ORPHA:29072, frequent)
- SAA1 (serum amyloid A1): AA amyloidosis (ORPHA:85445, occasional)
- AAAS (aladin WD repeat nucleoporin): triple-A syndrome (OMIM:231550)
- RET (ret proto-oncogene): Hereditary pheochromocytoma-paraganglioma (ORPHA:29072, frequent); Sporadic pheochromocytoma/secreting paraganglioma (ORPHA:276621, frequent)
- VHL (von Hippel-Lindau tumor suppressor): Hereditary pheochromocytoma-paraganglioma (ORPHA:29072, frequent); Sporadic pheochromocytoma/secreting paraganglioma (ORPHA:276621, frequent)
- COQ2 (coenzyme Q2, polyprenyltransferase): multiple system atrophy (OMIM:146500)
- SNCA (synuclein alpha): autosomal dominant Parkinson disease 4 (OMIM:605543)
- POU2AF1 (POU class 2 homeobox associating factor 1): Primary biliary cholangitis (ORPHA:186, frequent)
- CHCHD2 (coiled-coil-helix-coiled-coil-helix domain containing 2): Parkinson disease 22, autosomal dominant (OMIM:616710, 2/12)
- SPG11 (SPG11 vesicle trafficking associated, spatacsin): Autosomal recessive spastic paraplegia type 11 (ORPHA:2822, occasional)
- NF1 (neurofibromin 1): Hereditary pheochromocytoma-paraganglioma (ORPHA:29072, frequent)
- ATP7A (ATPase copper transporting alpha): occipital horn syndrome (OMIM:304150)
- IL12RB1 (interleukin 12 receptor subunit beta 1): Primary biliary cholangitis (ORPHA:186, frequent)
- MDH2 (malate dehydrogenase 2): Hereditary pheochromocytoma-paraganglioma (ORPHA:29072, frequent)
- EPAS1 (endothelial PAS domain protein 1): Sporadic pheochromocytoma/secreting paraganglioma (ORPHA:276621, frequent)
- GSN (gelsolin): Finnish type amyloidosis (OMIM:105120, 9/28)
- SDHC (succinate dehydrogenase complex subunit C): Hereditary pheochromocytoma-paraganglioma (ORPHA:29072, frequent)
- GMPPA (GDP-mannose pyrophosphorylase A): alacrima, achalasia, and impaired intellectual development syndrome (OMIM:615510, 3/11)
- COL5A1 (collagen type V alpha 1 chain): Classical Ehlers-Danlos syndrome (ORPHA:287, very rare)
- SDHB (succinate dehydrogenase complex iron sulfur subunit B): Hereditary pheochromocytoma-paraganglioma (ORPHA:29072, frequent); Sporadic pheochromocytoma/secreting paraganglioma (ORPHA:276621, frequent)
- SDHAF2 (succinate dehydrogenase complex assembly factor 2): Hereditary pheochromocytoma-paraganglioma (ORPHA:29072, frequent)
- COL1A1 (collagen type I alpha 1 chain): Classical Ehlers-Danlos syndrome (ORPHA:287, very rare)
- CYP11B2 (cytochrome P450 family 11 subfamily B member 2): corticosterone methyloxidase type 2 deficiency (OMIM:610600); Early-onset familial hypoaldosteronism (ORPHA:556030, frequent)
- DBH (dopamine beta-hydroxylase): Dopamine beta-hydroxylase deficiency (ORPHA:230, very frequent); orthostatic hypotension 1 (OMIM:223360, 6/6)
- SDHD (succinate dehydrogenase complex subunit D): Hereditary pheochromocytoma-paraganglioma (ORPHA:29072, frequent); Sporadic pheochromocytoma/secreting paraganglioma (ORPHA:276621, frequent)
- DNMT3A (DNA methyltransferase 3 alpha): Sporadic pheochromocytoma/secreting paraganglioma (ORPHA:276621, frequent)
- B2M (beta-2-microglobulin): (OMIM:620659, 1/1)
- RAB3A (RAB3A, member RAS oncogene family): Spinocerebellar ataxia 52 (OMIM:621535, 1/1)
- KIF1B (kinesin family member 1B): Hereditary pheochromocytoma-paraganglioma (ORPHA:29072, frequent)
- SPIB (Spi-B transcription factor): Primary biliary cholangitis (ORPHA:186, frequent)
- IRF5 (interferon regulatory factor 5): Primary biliary cholangitis (ORPHA:186, frequent)
- MAX (MYC associated transcriptional regulator X): Hereditary pheochromocytoma-paraganglioma (ORPHA:29072, frequent)
- COL5A2 (collagen type V alpha 2 chain): Classical Ehlers-Danlos syndrome (ORPHA:287, very rare)
- HEXB (hexosaminidase subunit beta): Sandhoff disease (OMIM:268800)
- GBE1 (1,4-alpha-glucan branching enzyme 1): adult polyglucosan body disease (OMIM:263570, occasional)
- MMEL1 (membrane metalloendopeptidase like 1): Primary biliary cholangitis (ORPHA:186, frequent)
- CTSA (cathepsin A): brain small vessel disease 6 with leukoencephalopathy (OMIM:621394, 1/1)
- CHRNA3 (cholinergic receptor nicotinic alpha 3 subunit): urinary bladder, atony of (OMIM:191800, 1/5)
- LMNB1 (lamin B1): Adult-onset autosomal dominant leukodystrophy (ORPHA:99027, occasional)

Genes in whose patients this phenotype was looked for and not seen (1):
- ACBD6 (acyl-CoA binding domain containing 6): neurodevelopmental disorder with progressive movement abnormalities (OMIM:620785, 0/15)

Further genes annotated to more specific terms (13):
- ARSA (arylsulfatase A)
- DNAJC13 (DnaJ heat shock protein family (Hsp40) member C13)
- EIF4G1 (eukaryotic translation initiation factor 4 gamma 1)
- GBA1 (glucosylceramidase beta 1)
- GIGYF2 (GRB10 interacting GYF protein 2)
- LEP (leptin)
- LEPR (leptin receptor)
- LRRK2 (leucine rich repeat kinase 2)
- NTRK1 (neurotrophic receptor tyrosine kinase 1)
- PSAP (prosaposin)
- SIM1 (SIM bHLH transcription factor 1)
- TTR (transthyretin)
- VPS35 (VPS35 retromer complex component)

Identifier: HP:0001278
Synonyms: Decrease in blood pressure upon standing up; Postural hypotension
Parent terms: is a Hypotension; is a Abnormal autonomic nervous system physiology
Child terms with annotated genes: Orthostatic hypotension due to autonomic dysfunction (15); Postural hypotension with compensatory tachycardia (2)
